Organism: Mus musculus
Source: miEAA, GO Annotations indirect mature

microRNAs (1):
- mmu-miR-421-5p

microRNA set: positive regulation of mitochondrial electron transport, NADH to ubiquinone (GO:1902958)
